# cellular response to heat

Organism: Danio rerio
Source: FishEnrichr library Phenotype GeneRIF Predicted zscore
Set type: genes predicted for the term from their co-expression with genes already linked to it

Genes (58):
- actl6a (actin like 6A)
- actn3a (actinin alpha 3a)
- atp1a2a (ATPase Na+/K+ transporting subunit alpha 2a)
- bdnf (brain derived neurotrophic factor)
- canx (calnexin)
- capzb (capping actin protein of muscle Z-line subunit beta)
- cav3 (caveolin 3)
- cbfb (core-binding factor subunit beta)
- chd2 (chromodomain helicase DNA binding protein 2)
- chrnd (cholinergic receptor nicotinic delta subunit)
- dlx4b (distal-less homeobox 4b)
- dlx5a (distal-less homeobox 5a)
- dlx6a (distal-less homeobox 6a)
- dmrta2 (DMRT like family A2)
- ebf2 (EBF transcription factor 2)
- egfl6 (EGF like domain multiple 6)
- emx3 (empty spiracles homeobox 3)
- fgf4 (fibroblast growth factor 4)
- foxo6a (forkhead box O6 a)
- gatm (glycine amidinotransferase (L-arginine:glycine amidinotransferase))
- gja2 (gap junction protein, alpha 2)
- gnb1a (G protein subunit beta 1a)
- gpib (glucose-6-phosphate isomerase b)
- haus3 (HAUS augmin like complex subunit 3)
- hs2st1a (heparan sulfate 2-O-sulfotransferase 1a)
- hsp70.3 (heat shock cognate 70-kd protein, tandem duplicate 3)
- id4 (inhibitor of DNA binding 4)
- mdm2 (MDM2 proto-oncogene)
- mef2ca (myocyte enhancer factor 2ca)
- msi2b (musashi RNA-binding protein 2b)
- mybpc1 (myosin binding protein C1)
- mybpc2b (myosin binding protein Cb)
- myhz2 (myosin, heavy polypeptide 2, fast muscle specific)
- mylpfa (myosin light chain, phosphorylatable, fast skeletal muscle a)
- ngs (notochord granular surface)
- nkx3-2 (NK3 homeobox 2)
- nme2b.2 (NME/NM23 nucleoside diphosphate kinase 2b, tandem duplicate 2)
- npr2 (natriuretic peptide receptor 2)
- ntn5 (netrin 5)
- pax3b (paired box 3b)
- pdcd4b (programmed cell death 4b)
- pdlim7 (PDZ and LIM domain 7)
- pth1b (parathyroid hormone 1b)
- rapsn (receptor-associated protein of the synapse, 43kD)
- rbm24b (RNA binding motif protein 24b)
- robo3 (roundabout, axon guidance receptor, homolog 3 (Drosophila))
- rtn4b (reticulon 4b)
- sgca (sarcoglycan, alpha)
- smyd1b (SET and MYND domain containing 1b)
- smyhc1 (slow myosin heavy chain 1)
- sox4b (SRY-box transcription factor 4b)
- spon1b (spondin 1b)
- stac3 (SH3 and cysteine rich domain 3)
- styxl2 (serine/threonine/tyrosine interacting like 2)
- tmod4 (tropomodulin 4 (muscle))
- tnni2a.4 (troponin I type 2a (skeletal, fast), tandem duplicate 4)
- tnnt3a (troponin T type 3a (skeletal, fast))
- vgll2a (vestigial-like family member 2a)
